GO term: positive regulation of translational elongation
Species: Xenopus tropicalis
Database: Gene Ontology annotations
Description: Any process that activates or increases the frequency, rate or extent of translational elongation.
Identifier: GO:0045901
Synonyms: up regulation of translational elongation; up-regulation of translational elongation; upregulation of translational elongation
Parent terms: is a regulation of translational elongation; is a positive regulation of translation
Regulates: positively regulates translational elongation
Aspect: biological process
Evidence codes: IEA electronic annotation

Genes annotated directly (1):
- eif5a2 (eukaryotic translation initiation factor 5A): acts upstream of or within, IEA
